# response to yeast

Organism: Homo sapiens
Source: Gene Ontology annotations
Aspect: biological process
Evidence codes: IDA direct assay; IEA electronic annotation; IMP mutant phenotype; ISS sequence or structural similarity

Any process that results in a change in state or activity of a cell or an organism (in terms of movement, secretion, enzyme production, gene expression, etc.) as a result of a stimulus from a yeast species.

Genes annotated directly (11):
- ANG (angiogenin): involved in, IDA in interaction with taxon 5476 PMID:12548285
- APP (amyloid beta precursor protein): involved in, IMP (occurs in temporal lobe; occurs in cerebellum) in interaction with taxon 5476 PMID:20209079
- CALCA (calcitonin related polypeptide alpha): involved in, IDA in interaction with taxon 5476 PMID:18603306
- CAMP (cathelicidin antimicrobial peptide): involved in, IDA in interaction with taxon 5476 PMID:14978112; IDA in interaction with taxon 5476 PMID:20209079
- CLEC6A (C-type lectin domain containing 6A): involved in, ISS (occurs in macrophage; part of antifungal innate immune response); IEA
- CLEC7A (C-type lectin domain containing 7A): involved in, ISS (occurs in dendritic cell; part of antifungal innate immune response)
- CRK (CRK proto-oncogene, adaptor protein): involved in, IEA
- NPY (neuropeptide Y): involved in, IDA in interaction with taxon 5476 PMID:18603306
- PLCG2 (phospholipase C gamma 2): involved in, ISS (occurs in macrophage; part of antifungal innate immune response); IEA
- TAC1 (tachykinin precursor 1): involved in, IDA in interaction with taxon 5476 PMID:18603306
- VIP (vasoactive intestinal peptide): involved in, IDA in interaction with taxon 5476 PMID:18603306

Shown not to apply (1):
- ADM (adrenomedullin): involved in, IDA in interaction with taxon 5476 PMID:10225288

Identifier: GO:0001878
Parent terms: is a response to fungus
Child terms with annotated genes: detection of yeast (2)
